Gene list: scrotal hypoplasia
Species: Homo sapiens
Database: Harmonizome dataset HPO Gene-Disease Associations
Link: http://compbio.charite.de/hpoweb/showterm?id=HP:0000046
Set type: phenotype
Association: gene-phenotype associations by mapping disease genes to disease phenotypes
Measurement: association by data aggregation

Genes (34):
- ALX4 (ALX homeobox 4)
- ATRX (ATRX chromatin remodeler)
- BMP4 (bone morphogenetic protein 4)
- CHRNG (cholinergic receptor nicotinic gamma subunit)
- CILK1 (ciliogenesis associated kinase 1)
- DHCR7 (7-dehydrocholesterol reductase)
- ERCC2 (ERCC excision repair 2, TFIIH core complex helicase subunit)
- FRAS1 (Fraser extracellular matrix complex subunit 1)
- FREM2 (FRAS1 related extracellular matrix 2)
- GRIP1 (glutamate receptor interacting protein 1)
- IRF6 (interferon regulatory factor 6)
- KAT6B (lysine acetyltransferase 6B)
- MED12 (mediator complex subunit 12)
- NDN (necdin, MAGE family member)
- NECTIN1 (nectin cell adhesion molecule 1)
- OPHN1 (oligophrenin 1)
- ORC6 (origin recognition complex subunit 6)
- PHF6 (PHD finger protein 6)
- POLR1C (RNA polymerase I and III subunit C)
- POLR1D (RNA polymerase I and III subunit D)
- POR (cytochrome p450 oxidoreductase)
- RAB18 (RAB18, member RAS oncogene family)
- RAB3GAP2 (RAB3 GTPase activating non-catalytic protein subunit 2)
- SETBP1 (SET binding protein 1)
- SIX6 (SIX homeobox 6)
- SNRPN (small nuclear ribonucleoprotein polypeptide N)
- SOX9 (SRY-box transcription factor 9)
- SRD5A2 (steroid 5 alpha-reductase 2)
- SRY (sex determining region Y)
- STT3B (STT3 oligosaccharyltransferase complex catalytic subunit B)
- TBC1D20 (TBC1 domain family member 20)
- TCOF1 (treacle ribosome biogenesis factor 1)
- TSPYL1 (TSPY like 1)
- WNT7A (Wnt family member 7A)
